Organism: Bos taurus
Source: Gene Ontology annotations
Aspect: biological process
Evidence codes: ISS sequence or structural similarity

Genes annotated directly (1):
- CDK1 (cyclin dependent kinase 1): involved in, ISS

Further genes annotated to more specific terms (3):
- AURKB (aurora kinase B)
- KAT2B (lysine acetyltransferase 2B)
- KAT5 (lysine acetyltransferase 5)

GO term: regulation of attachment of mitotic spindle microtubules to kinetochore
Any process that modulates the frequency, rate or extent of attachment of spindle microtubules to kinetochore involved in mitotic sister chromatid segregation.
Identifier: GO:1902423
Synonyms: regulation of attachment of spindle microtubules to kinetochore involved in mitosis; regulation of attachment of spindle microtubules to kinetochore involved in mitotic sister chromatid segregation; regulation of attachment of spindle microtubules to mitotic chromosome; regulation of mitotic attachment of spindle microtubules to kinetochore
Parent terms: is a regulation of mitotic sister chromatid segregation; is a regulation of attachment of spindle microtubules to kinetochore; is a regulation of metaphase plate congression
Regulates: regulates attachment of mitotic spindle microtubules to kinetochore
Child terms with annotated genes: positive regulation of attachment of mitotic spindle microtubules to kinetochore (3); regulation of lateral attachment of mitotic spindle microtubules to kinetochore (1)
